IGF2R (Homo sapiens): relations recorded in curated interaction databases

IGF2R interacts with ABCE1 (BioGRID) [PMID 25659154, 33961781]; ACOT7 (BioGRID) [PMID 35831314]; ACP5 (BioGRID) [PMID 33961781]; AGA (BioGRID/HPRD) [PMID 9362483, 33961781]; AKT1 (IntAct/BioGRID) [PMID 34591612]; ANKFY1 (BioGRID) [PMID 34079125]; ANPEP (BioGRID) [PMID 34709727]; AP2B1 (BioGRID) [PMID 34079125]; APOL6 (IntAct/BioGRID) [PMID 30021884]; ARF1 (BioGRID) [PMID 35844135]; ARF3 (BioGRID) [PMID 35844135]; ARF4 (BioGRID) [PMID 35844135]; ARF5 (BioGRID) [PMID 35844135]; ARF6 (BioGRID) [PMID 34079125, 35844135]; ARL1 (BioGRID) [PMID 35844135]; ARL14 (BioGRID) [PMID 35844135]; ARL5A (BioGRID) [PMID 35844135]; ARL8A (BioGRID) [PMID 35844135]; ARL8B (BioGRID) [PMID 35844135]; ARSB (BioGRID) [PMID 33961781]; ASAH1 (BioGRID) [PMID 33961781]; ATG12 (BioGRID) [PMID 34079125]; ATG16L1 (BioGRID) [PMID 37689310]; ATG9A (BioGRID) [PMID 29156099, 34369648]; ATOX1 (BioGRID) [PMID 35831314].
IGF2R interacts with ATP2A1 (BioGRID) [PMID 34079125]; ATXN1 (IntAct/BioGRID) [PMID 23275563]; B3GALT2 (BioGRID) [PMID 33961781]; B3GAT1 (BioGRID) [PMID 34079125]; B4GALT5 (BioGRID) [PMID 33961781]; BCAP31 (BioGRID) [PMID 34079125]; BET1 (IntAct/BioGRID) [PMID 29568061]; BMI1 (IntAct) [PMID 34316702]; CA9 (BioGRID) [PMID 28692057]; CANX (IntAct/BioGRID) [PMID 29568061, 35271311]; CAV1 (BioGRID) [PMID 34079125]; CCDC8 (BioGRID) [PMID 24711643]; CD177 (IntAct) [PMID 21193407]; CDC42 (BioGRID) [PMID 31871319]; CDH1 (BioGRID) [PMID 25468996]; CFTR (IntAct) [PMID 36012204]; CHMP4B (IntAct/BioGRID) [PMID 26496610]; CKAP4 (BioGRID) [PMID 34079125]; CLDN4 (BioGRID) [PMID 36237976]; CLEC4D (BioGRID) [PMID 34709727]; CLEC4E (BioGRID) [PMID 34709727]; CLN5 (BioGRID) [PMID 33961781]; CLTA (BioGRID) [PMID 34079125, 35271311]; CLTB (BioGRID) [PMID 34079125, 35271311]; COA7 (BioGRID) [PMID 22939629].
IGF2R interacts with COX8A (BioGRID) [PMID 34079125]; CREG1 (BioGRID/HPRD) [PMID 12934103, 33961781]; CSAG1 (IntAct) [PMID 32761762]; CSNK2A1 (BioGRID/HPRD) [PMID 12060753, 16977309]; CST8 (BioGRID) [PMID 33961781]; CTBP1 (IntAct) [PMID 31041561]; CTBS (BioGRID) [PMID 33961781]; CTSB (BioGRID) [PMID 34709727]; CTSC (BioGRID) [PMID 33961781]; CTSD (BIND/HPRD) [PMID 15258139]; CTSF (BioGRID) [PMID 33961781]; CTSH (BioGRID) [PMID 33961781]; CTSL (BioGRID) [PMID 33961781, 34709727]; CTSV (BioGRID) [PMID 33961781]; DERL1 (BioGRID) [PMID 34079125]; DIRAS3 (BioGRID) [PMID 34079125]; DISC1 (IntAct/BioGRID) [PMID 29961565]; DNAJC1 (BioGRID) [PMID 33957083]; DNAJC16 (BioGRID) [PMID 33957083]; DNAJC25 (BioGRID) [PMID 33957083]; DNAJC5 (BioGRID) [PMID 33957083]; DSTN (BioGRID) [PMID 35831314]; DYNC1LI2 (BioGRID) [PMID 28718761]; EBAG9 (BioGRID) [PMID 34079125]; EEA1 (IntAct/BioGRID) [PMID 16977309, 29568061].
IGF2R interacts with EGFR (BioGRID) [PMID 35384245]; EGLN3 (BioGRID) [PMID 26972000]; EIF3J (BioGRID) [PMID 33961781]; ELAVL1 (BioGRID) [PMID 19322201]; ELOVL5 (BioGRID) [PMID 34079125]; EMD (BioGRID) [PMID 34079125]; EPDR1 (BioGRID) [PMID 33961781]; ERGIC1 (BioGRID) [PMID 34079125]; ERGIC2 (BioGRID) [PMID 34079125]; ESR2 (BioGRID) [PMID 29509190]; EWSR1 (BioGRID) [PMID 24999758]; FBXO2 (BioGRID) [PMID 33961781]; FBXO32 (BioGRID) [PMID 33462405]; FBXO6 (BioGRID) [PMID 22268729, 32409323]; FGFR2 (IntAct/BioGRID) [PMID 35384245]; FHIP1A (IntAct) [PMID 34882091]; FHIP1B (IntAct) [PMID 34882091]; FHIP2A (IntAct) [PMID 34882091]; FHIP2B (IntAct) [PMID 34882091]; FN1 (IntAct/BioGRID) [PMID 19738201]; GAA (BioGRID) [PMID 33961781]; GALC (BioGRID) [PMID 33961781]; GALNS (BioGRID) [PMID 33961781]; GARRE1 (BioGRID) [PMID 29395067]; GGA1 (BIND/IntAct/BioGRID/HPRD) [PMID 11387475, 11390366, 11859375, 11859376, 12060753, 14567678 and 3 more].
IGF2R interacts with GGA2 (IntAct/BioGRID/HPRD) [PMID 11387475, 11387476, 11390366, 11859375, 14567678, 29358589 and 1 more]; GGA3 (BIND/IntAct/BioGRID) [PMID 11387475, 11390366, 11859375, 12032548, 12060753, 14567678 and 3 more]; GJA1 (BioGRID) [PMID 34079125]; GJD3 (BioGRID) [PMID 34079125]; GLA (IntAct) [PMID 21949853]; GNS (BioGRID) [PMID 33961781]; GOLGA1 (BioGRID) [PMID 34079125]; GORASP1 (BioGRID) [PMID 34079125]; GTSE1 (IntAct/BioGRID) [PMID 26496610, 37219487]; GZMB (HPRD) [PMID 11081635]; H1-2 (IntAct/BioGRID) [PMID 30021884]; HEXA (BioGRID) [PMID 33961781]; HEXB (BioGRID) [PMID 33961781]; HOOK3 (BioGRID) [PMID 28718761]; HRAS (IntAct/BioGRID) [PMID 30194290, 30442766]; HSCB (IntAct/BioGRID) [PMID 28380382]; HSD17B11 (BioGRID) [PMID 34079125]; HSD3B7 (BioGRID) [PMID 34079125]; HSPA8 (BioGRID) [PMID 32687490]; IFITM1 (BioGRID) [PMID 34709727]; IFITM3 (BioGRID) [PMID 34709727]; IGF2 (IntAct/DIP/HPRD) [PMID 7797478, 11502794, 17850746, 18046459]; JUN (IntAct) [PMID 37219487]; KCNJ2 (IntAct) [PMID 32541000]; KCNK3 (IntAct) [PMID 36012204].
IGF2R interacts with KRAS (IntAct/BioGRID) [PMID 30194290, 30442766, 30639242, 34079125]; LAGE3 (BioGRID) [PMID 33961781]; LAMP1 (IntAct/BioGRID) [PMID 29568061]; LAMP2 (BioGRID) [PMID 34079125]; LAMP3 (BioGRID) [PMID 34079125]; LAMTOR1 (BioGRID) [PMID 34079125]; LGALS1 (BioGRID) [PMID 33961781]; LIPA (BioGRID) [PMID 33961781]; LMAN1 (BioGRID) [PMID 34079125]; LMBR1L (BioGRID) [PMID 31073040]; LMNB1 (BioGRID) [PMID 34079125]; LMTK3 (IntAct/BioGRID) [PMID 35384245]; LNPK (BioGRID) [PMID 34079125]; LRRC59 (BioGRID) [PMID 34079125]; M6PR (IntAct) [PMID 37100772]; MAD2L2 (BioGRID) [PMID 30022168]; MAN2B1 (BioGRID) [PMID 33961781]; MAN2B2 (BioGRID) [PMID 33961781]; MANBA (BioGRID) [PMID 33961781]; MAP1LC3A (BioGRID) [PMID 24067654]; MARCKS (BioGRID) [PMID 30942445, 34079125]; MEPCE (BioGRID) [PMID 29845934]; MET (IntAct/BioGRID) [PMID 35384245]; MGAT4B (BioGRID) [PMID 33961781]; N4BP2L2 (HPRD) [PMID 11387475, 16977309].
IGF2R interacts with NAAA (BioGRID) [PMID 33961781]; NAGLU (BioGRID) [PMID 33961781]; NAPSA (BioGRID) [PMID 33961781]; NBR1 (BioGRID) [PMID 33545068]; NCDN (BioGRID) [PMID 28561026]; NDST4 (BioGRID) [PMID 33961781]; NDUFV1 (BioGRID) [PMID 35831314]; NOP9 (BioGRID) [PMID 33961781]; NPC1 (BioGRID) [PMID 33144569]; NPC2 (BioGRID) [PMID 33961781]; NRAS (IntAct/BioGRID) [PMID 30194290, 30442766]; NTRK3 (IntAct/BioGRID) [PMID 35384245]; NUP155 (BioGRID) [PMID 34079125]; NXPH1 (BioGRID) [PMID 33961781]; NXPH2 (BioGRID) [PMID 33961781]; OCLN (BioGRID) [PMID 34079125]; OCRL (IntAct) [PMID 25107275]; OTULINL (BioGRID) [PMID 31056421]; PACS1 (IntAct/HPRD) [PMID 11331585, 16977309]; PANX1 (BioGRID) [PMID 34079125]; PDIA4 (BioGRID) [PMID 34079125]; PLA2G15 (BioGRID) [PMID 33961781]; PLAU (HPRD) [PMID 9566979]; PLAUR (BioGRID) [PMID 9566979]; PLBD2 (BioGRID) [PMID 33961781].
IGF2R interacts with PLEKHA4 (BioGRID) [PMID 31091453]; PLIN3 (BIND/BioGRID/HPRD) [PMID 9590177, 10829017, 10908666, 11359012, 12032303, 15782153 and 1 more]; PMAIP1 (BioGRID) [PMID 32913203]; PPM1H (IntAct/BioGRID) [PMID 27880917]; PPT2 (BioGRID) [PMID 33961781]; PRCP (BioGRID) [PMID 33961781]; PRKACA (BioGRID) [PMID 33957083]; PRKN (BioGRID) [PMID 35509820]; RAB11A (BioGRID) [PMID 34079125, 37232246]; RAB25 (BioGRID) [PMID 37232246]; RAB2A (BioGRID) [PMID 34079125]; RAB35 (BioGRID) [PMID 34079125]; RAB3B (BioGRID) [PMID 34079125]; RAB4A (BioGRID) [PMID 34079125, 37232246]; RAB5A (IntAct/BioGRID) [PMID 29568061, 34079125]; RAB5C (IntAct/BioGRID) [PMID 26496610, 34079125]; RAB7A (BioGRID) [PMID 34432599]; RAB9A (IntAct/BioGRID) [PMID 29568061, 34079125]; RAC1 (BioGRID) [PMID 31871319]; RAC2 (BioGRID) [PMID 31871319]; RAC3 (BioGRID) [PMID 31871319]; REEP5 (BioGRID) [PMID 34079125]; RHBDD1 (BioGRID) [PMID 31177093]; RHBDF2 (BioGRID) [PMID 31177093]; RHOA (BioGRID) [PMID 31871319].
IGF2R interacts with RHOB (BioGRID) [PMID 31871319, 34079125]; RHOC (BioGRID) [PMID 31871319]; RHOD (BioGRID) [PMID 31871319]; RHOF (BioGRID) [PMID 31871319]; RHOG (BioGRID) [PMID 31871319]; RHOH (BioGRID) [PMID 31871319]; RHOJ (BioGRID) [PMID 31871319]; RHOQ (BioGRID) [PMID 31871319]; RHOU (BioGRID) [PMID 31871319]; RICTOR (BioGRID) [PMID 35973513]; RIGI (BioGRID) [PMID 32513696]; RNASET2 (BioGRID) [PMID 33961781]; RND1 (BioGRID) [PMID 31871319]; RND2 (BioGRID) [PMID 31871319]; RND3 (BioGRID) [PMID 31871319]; RNF11 (IntAct) [PMID 37219487]; RNF4 (BioGRID) [PMID 29180619]; RPL19 (IntAct/BioGRID) [PMID 30021884]; RPN1 (BioGRID) [PMID 34079125]; RPN2 (BioGRID) [PMID 34079125]; SCPEP1 (BioGRID) [PMID 33961781]; SEC61B (BioGRID) [PMID 32788342, 34079125]; SEC62 (BioGRID) [PMID 34079125]; SERINC1 (BioGRID) [PMID 22939629]; SGSH (BioGRID) [PMID 33961781].
IGF2R interacts with SIRT7 (BioGRID) [PMID 22586326]; SLC9A1 (BioGRID) [PMID 33961781]; SMPD1 (BioGRID) [PMID 33961781]; SMPDL3A (BioGRID) [PMID 33961781]; SNX32 (BioGRID) [PMID 35696571]; SNX5 (BioGRID) [PMID 35696571]; SNX6 (BioGRID) [PMID 35696571]; SQSTM1 (BioGRID) [PMID 33545068]; SSR1 (BioGRID) [PMID 34079125]; ST14 (BioGRID) [PMID 33961781]; ST7 (BioGRID) [PMID 29395067]; ST8SIA2 (BioGRID) [PMID 33961781]; STAU1 (BioGRID) [PMID 30948266]; STIM1 (BioGRID) [PMID 34079125]; STUB1 (BioGRID) [PMID 29511337]; STX12 (BioGRID) [PMID 35271311]; STX4 (BioGRID) [PMID 34079125]; STX6 (BioGRID) [PMID 34079125]; STX7 (BioGRID) [PMID 34079125, 35271311]; SYNE3 (BioGRID) [PMID 34079125]; TAF1 (BIND) [PMID 12808131]; TAFA2 (BioGRID) [PMID 33961781]; TEX101 (IntAct/BioGRID) [PMID 30097533]; TGOLN2 (IntAct/BioGRID) [PMID 16977309, 29568061, 35696571]; TIMM10B (BioGRID) [PMID 22939629].
IGF2R interacts with TM9SF4 (BioGRID) [PMID 22939629]; TMEM17 (IntAct/BioGRID) [PMID 26638075]; TMEM216 (IntAct/BioGRID) [PMID 26638075]; TMPRSS11B (BioGRID) [PMID 34709727]; TMPRSS2 (BioGRID) [PMID 34709727]; TMT1A (BioGRID) [PMID 34079125]; TOP3B (BioGRID) [PMID 35748872]; TRAF6 (IntAct) [PMID 17353931]; TRIM25 (BioGRID) [PMID 29117863]; TRIM67 (BioGRID) [PMID 36215168]; TYRO3 (IntAct/BioGRID) [PMID 35384245]; UBQLN1 (BioGRID) [PMID 29054976]; USF1 (BIND) [PMID 12857727]; USF2 (BIND) [PMID 12857727]; USP50 (IntAct/BioGRID) [PMID 19615732]; UXS1 (BioGRID) [PMID 33961781]; VAMP3 (BioGRID) [PMID 35271311]; VCAM1 (IntAct) [PMID 22623428]; VIRMA (BioGRID) [PMID 29507755]; VPS26A (IntAct) [PMID 15078903]; VPS35 (IntAct) [PMID 15078903]; VTI1A (BioGRID) [PMID 35271311]; WNK3 (IntAct/BioGRID) [PMID 32707033]; XRCC5 (IntAct/BioGRID) [PMID 26496610]; ZFPL1 (BioGRID) [PMID 34079125].
IGF2R interacts with ZRANB1 (BioGRID) [PMID 35944360].
IGF2R is in a complex with PLAU (CORUM) [PMID 10092105]; PLAUR (CORUM) [PMID 10092105]; PLG (CORUM) [PMID 10092105]; PLIN3 (CORUM) [PMID 11359012]; RAB9A (CORUM) [PMID 11359012]; TGFB1 (CORUM) [PMID 10092105].